Gene list: PUM1
Species: Homo sapiens
Database: Harmonizome dataset Pathway Commons Protein-Protein Interactions
Description: pumilio RNA-binding family member 1. This gene encodes a member of the PUF family, evolutionarily conserved RNA-binding proteins related to the Pumilio proteins of Drosophila and the fem-3 mRNA binding factor proteins of C. elegans. The encoded protein contains a sequence-specific RNA binding domain comprised of eight repeats and N- and C-terminal flanking regions, and serves as a translational regulator of specific mRNAs by binding to their 3' untranslated regions. The evolutionarily conserved function of the encoded protein in invertebrates and lower vertebrates suggests that the human protein may be involved in translational regulation of embryogenesis, and cell development and differentiation. Alternatively spliced transcript variants encoding different isoforms have been described. [provided by RefSeq, Jul 2008] (NCBI Entrez Gene Database, 9698)
Link: http://www.ncbi.nlm.nih.gov/gene/9698
Set type: interacting protein
Association: protein-protein associations from low-throughput or high-throughput protein-protein interaction data
Measurement: association by data aggregation

Genes (1157):
UBC, ARCN1, ZBTB7C, PTPN14, CNOT1, EIF2B4, PABPC4, HNRNPH3, RPS20, PARVB, PSMB1, CARD10, RPL13A, CAPZB, RNPC3, SLC25A5, ITSN2, MARK2, KLC2, SF3A3, PSTPIP2, HGS, DHX15, ALYREF, KIAA1671,
FAF1, ARAF, RARS1, PSMC2, IRS2, DDX19A, RAC1, RFX5, NUP93, NCAPH, GAPDH, IGF2R, KRT8, RAB35, OXSR1, SCRIB, MACROD1, KRT19, LAGE3, BAZ1A, PARP1, ARGLU1, SENP3, TBL1XR1, PTBP1,
SRSF6, YWHAZ, SF3B1, XIRP1, FMR1, PPP2R5D, GLMN, TNFAIP2, MTHFD1, REEP4, CCT7, CHERP, SMC2, TBC1D22A, RPS19, GIGYF1, HSP90B1, COPB2, NUP210, DOCK5, CTSD, KRT6A, BUB3, ECT2, EIF3B,
RUVBL1, SART1, BMI1, XRCC6, ACTR3, POLR3E, RPL24, BLVRB, SPTBN1, KPNB1, DNM2, HNRNPH1, CAMKK1, DECR1, IQGAP3, SRP9, FLNC, KRT16, SF3A1, GNAS, SACK1D, PPIH, BANF1, ANXA5, EIF5,
ZCCHC8, RPL19, INPPL1, GTF3C2, HNRNPDL, RBBP5, NUDT21, CPSF3, KIRREL1, ESD, RACGAP1, CDC20, DDX39B, MAP2K4, DAZAP1, HSPA5, ARHGEF17, MRPL19, MAST2, NIPBL, ANP32B, NACC1, CSTF3, ACTB, CTNNA1,
PTPN11, KANSL1, CYFIP2, EIF4G1, MAP4, TLN2, GSTK1, DENND1A, ITPK1, ERCC6L, ABCF3, HSPA12A, PFKFB2, STK4, PABPC1, EIF4E, H1-4, SSRP1, DHX9, GTF2I, NAA15, PPP1CA, VIM, RANBP1, IPO9,
RBM14, GIGYF2, WDR33, HNRNPU, UBR4, PAFAH1B3, VPS26A, EMD, RBBP4, GOLGB1, ORC3, ACAT1, DRG1, RPS15A, RCC2, CELF2, STAB1, SRP54, HSPA9, PCM1, DTYMK, RB1CC1, USO1, SPEN, SAR1B,
FSCN1, EXOC2, HNRNPA1, PPIL1, PAICS, SSUH2, EFTUD2, DBN1, NFKB2, POLR3D, EXOC5, SNX3, BZW1, UBN1, SIRT7, PSMD9, TENT4A, TBC1D5, PNN, SORBS1, ABCF1, TUBB4B, SRGAP2, YWHAQ, SNRPD2,
ENKD1, GSDME, CRTC2, MYO15B, TUBGCP2, NPM1, UBA5, NUCLEOLIN, RPL22, CSE1L, FEN1, XPO1, THRAP3, UTRN, COPB1, GARRE1, BTAF1, PHF5A, BLTP3B, DSTN, DDX3Y, PPT1, SH3PXD2A, SF3B2, CDK18,
CHD8, SNRPE, EIF2S1, FUS, TUFM, HELZ, MOV10, LARS1, PKN2, LRRC59, ZYX, FBL, SFPQ, NCAPD2, MAP2K1, RPL10A, UCK2, SNRPD1, HNRNPC, STMN1, HSD17B10, SRSF4, LONP1, TCERG1, AMPD2,
CHD4, CHMP4B, CDKN1A, EPB41L3, FERMT3, VPS51, ALDOA, AP2M1, MDN1, IQCB1, VAMP2, HEATR1, COASY, EIF4ENIF1, MAP3K2, XRN2, UBE2S, EPRS1, THAP1, HNRNPD, HSPA8, MED12L, ETV6, MCM7, EIF3A,
RPL31, RPL32, LGALS1, TRUB1, HNRNPA0, YWHAG, DIDO1, HNRNPUL1, CAPRIN1, EHD1, CRKL, PSMD1, LMO7, PTBP3, U2SURP, OGT, ESYT1, RAB11FIP1, H1-10, CELF1, RPL13, RAN, IPO5, RPL18A, EPN1,
HIP1, MAGOH, YWHAB, PSMA1, TRRAP, RAP2B, MIA3, TUBGCP4, ACO2, USP10, PRP4K, TRIM32, HMGB2, VPS33A, EDC3, ARHGEF1, VPS35, AARS1, FARSB, COPA, GANAB, MEMO1, PELO, AURKB, HDAC6,
STAM, PPFIBP1, PICALM, BUB1, SEPTIN7, DYNC1LI1, XRCC5, SMC4, MIF, OFD1, PRR12, EIF4A3, SEPHS1, PRPF3, CSNK1A1, ARPC3, PPM1D, TNRC6B, SPTAN1, PFN1, IARS1, TUBGCP3, PIK3C2A, KSR1, RPS7,
NTPCR, PRRC2C, NDC80, PPIA, AFDN, PFKM, SHKBP1, MAD1L1, APOE, ACTR2, PLEKHA7, R3HDM2, TPD52L1, EIF4A1, FUBP3, CDC42EP1, SMARCAD1, EXOC4, UPF2, BRD7, PARVA, CD2AP, RPL3, WRNIP1, SRSF3,
PRDX2, UCHL5, STAG2, CEP72, EIF5B, HIC2, PLK1, HNRNPF, HERC1, MCM2, RBM17, MTMR12, RPL18, AGAP3, PSMC3, CTSH, RPL7, DENND4A, HSPA1B, GTF3C5, TRIP13, INTS1, GSTP1, NONO, BCLAF1,
RPL12, SIPA1L3, PDCD7, PDCD10, RCC1, ADGRV1, PMVK, LSM3, GTPBP1, CAD, MAGEE2, SRM, LATS2, PRCC, SRP72, PATJ, PLEC, HSPE1, SMARCD1, PSMC1, KIF21A, CSNK2B, GAPVD1, PCMT1, NBN,
CROCC, HIRA, SNRPD3, ATXN1, PHLDB2, CSNK1E, YES1, IPO7, TBC1D15, HSP90AA1, PDCD6IP, CLTC, KLHL40, RPS28, ACSM3, CDC14A, SRRM1, MRPL43, USP39, MTREX, CAPNS1, POLR1C, TCF20, TSG101, SART3,
DHX30, RAB10, NDUFS3, CNOT12, BBS9, TTC28, RFC3, PNP, PCBP1, CYLD, AP1B1, DDOST, RNF130, TP53BP2, TOP1, RAB11FIP2, ACTN4, DENND4C, HELLS, BOLA2, RTCB, PSMC4, RPL38, PSMA4, DNAJC7,
FLII, RNF17, PLRG1, CBL, DDB1, H3-4, QKI, ANXA7, DDX17, CPSF7, RPL26, RBM4, AMOT, TAF5L, RBM7, BRD2, PPA1, RPSA, CRTC3, NIBAN2, RPA1, GRIA4, WDR18, VTA1, IMMT,
RPS26, SUMO1, SMARCC1, AP2S1, HAUS7, DOCK8, RPS2, IGF2BP2, DHX36, PSME3, STAT3, ARHGEF2, ELAVL1, GMPS, HNRNPL, NUP107, PGAM5, CKAP5, TBC1D1, TRAP1, TUBB, STK3, HSP90AB1, PTBP2, USP54,
TWF1, HSPD1, TARDBP, HDAC4, PSMD2, SF3A2, TNRC6A, GEMIN6, RXRB, HSD17B4, MRPS23, RPL23A, UPF1, TFAM, EIF3K, RPS6, U2AF1, CDKN2AIP, PRDX1, RPL5, ANAPC7, RPL17, CCT6A, PRPF19, HBZ,
PFKL, CPEB4, SEC31A, FKBP4, SEC23A, RALY, SHC1, KIF1C, PDLIM7, ZFP36L2, MVP, ILF3, TYMS, MATR3, DSP, BAD, SCAF8, EIF3C, MYL6, PTPN23, CCT4, SORBS2, YEATS4, SMC1A, CDK1,
SEPTIN9, FLNB, KHSRP, RPLP0, HNRNPR, HIP1R, SACK1H, FANCD2, RPL7A, KIF1B, MELK, SLC2A1, SUPT16H, CNBP, AIMP2, GCN1, H4C6, UNC45A, VCAM1, SRP14, CORO1C, MBNL1, DOCK11, NAT10, MCM5,
RAP1B, SARS1, APC, COPG2, SNX12, FLOT1, CDC73, SMARCC2, NACA, NOL8, CLASP2, RFC4, HADHA, CDC23, KIAA0930, SF1, DDX6, SMCHD1, CEP170, TLN1, PARP8, PLEKHA5, CUL1, RAVER1, PRPF8,
VAMP8, DYNC1LI2, CPSF2, LDHA, HLTF, GIPC1, OTUD4, RAPGEF6, GSK3B, FRG1, ILF2, VDAC2, CBX3, ERLIN1, SRP68, RRP36, ZC3HC1, SNRNP40, CACYBP, STAT5B, TBC1D22B, RPL35, CLASP1, CDK9, ATP5F1A,
NF1, CLNS1A, IGHG1, AKR7A2, SNRNP48, KIF11, SHROOM3, TAGLN2, EXOC7, MACROH2A1, ACP1, DNAJA1, TCP1, RALGPS2, CNOT10, FAM110B, DYNC1H1, CNTROB, VAMP7, EIF3D, NARF, TMOD3, MAP2K7, UMPS, SH3RF1,
KIFBP, MYBBP1A, EPPK1, MTA3, TTC9C, PHGDH, KHDRBS1, YWHAE, TBC1D4, RTKN, ARFIP1, LIMA1, RPL11, LMNB1, SIN3A, SNRNP200, CCDC77, ANLN, WNK1, ERI2, AFG2A, RFC5, ENAH, NSF, ANXA11,
CAPZA1, COPG1, CAPN1, DNM1L, PI4KA, PRPF6, RANBP2, NSUN2, INTS6, SNRPF, ADNP, HBG1, PFDN2, EIF4A2, SND1, SCYL2, ATP5ME, MYH2, GNB1L, TNPO1, RCOR1, EIF4E2, GALK1, CEP170B, AP2A1,
PHB2, SDCBP, RPS24, NUF2, EPS15, ATP5F1B, NAV1, SCN3A, LYPLA1, NRG1, RPS18, PFKP, SMARCE1, FANCI, DCTN2, RBM39, PPID, RPS9, TARS1, SYMPK, RPS23, S100A8, ANXA1, RANGAP1, RPS3A,
AXIN1, SEH1L, ABCE1, ATAD3A, RSL1D1, PDCD6, HP1BP3, INTS8, BYSL, RICTOR, RPL15, PRMT5, ETF1, PYCR1, COPS5, NAA38, PRKDC, SRI, CNOT3, EIF4G2, PPP1CC, SNX2, LRWD1, DMAP1, PSMD11,
CCNT1, FERMT1, EEF1D, SYNCRIP, ZCCHC3, RUVBL2, HNRNPAB, VIPAS39, EPS15L1, HBE1, SEC16A, LYPLA2, ZNF638, IST1, SUGT1, HBA2, TTLL12, TOP2A, PI4KB, CHCHD3, ABLIM1, ARL2, UBE2NL, NADK, ELP1,
SH3RF3, EHMT1, SMAD1, RNF32-DT, DEPDC7, HMGA1, TAF15, RPL6, EEF2, LENG9, CSNK1D, NQO1, EIF3E, ATXN2L, STK24, FASN, GRIP1, PIBF1, SMN2, PCMTD2, KIAA0753, ANAPC2, FBXO6, CCT2, SNRPA,
STON2, PHB1, FOXO3, FHOD1, ATP5F1C, SF3B3, RACK1, HDAC1, KIDINS220, G3BP1, MED12, KRT2, HSPA6, HSPB1, LARP4, SAV1, DIAPH3, MSH2, CDC27, EIF3G, RPS5, EIF2S3, DMTN, TPR, HDLBP,
LUZP1, DIAPH1, PSMC6, DYNLL2, VASP, HDAC5, TUBA1C, RPS27, ELF2, DDX47, POLD1, MYO18A, HNRNPK, KIF2C, SAMD4B, RPS11, GEMIN4, ANAPC1, TSC2, RAF1, PTGES3, KIF4A, MAP2K2, NELFB, SMARCB1,
TIAL1, SNTB1, MAPK1, SRSF7, RPL23, PSMB2, CLIC1, EIF3L, CCAR1, KPNA2, TRIM21, AKAP8, SACK1B, NAPA, GNB3, CCDC6, RPS6KB2, RPS4X, TMTC2, APRT, SNRNP70, BRD4, RBM3, ACTR1A, PIN1,
YTHDF2, TRMT1L, YWHAH, MED4, PSMD3, PES1, PIMREG, ZMAT5, RBM45, PRMT1, ADAMTSL4, TUBA4A, DNMT1, BAIAP2, RAD50, SREK1, SRSF9, INTS3, CFL1, KLC4, RPL21, SUGP2, TUBB6, DDX1, NELFA,
HDAC2, LRPPRC, IQGAP1, SAMD4A, HDAC7, BRD8, CDC5L, PSMA7, CCT8, DDX42, RPL10, SRSF1, TUBG1, MAP2, HUWE1, DHX16, YBX1, XPO5, LRRFIP2, MYH9, STIP1, RPS14, GOLGA7, PPP1CB, TXN,
RIF1, SCAP, CIRBP, HBG2, CAMSAP2, EIF4H, GLRX3, VPS33B, TPX2, DDX39A, MRTO4, SMARCA4, PDHA1, VARS1, NCKAP1, CDC25C, TMPO, RBMS1, HNRNPA2B1, CAPG, NUDC, SNTB2, HNRNPM, EIF2D, EIF4G3,
NSUN5, ITGA5, RASAL2, SNRPA1, CCDC138, SFI1, RFX1, GATAD2A, CDK16, SLIRP, EHD4, PKP4, VAPA, NUP155, GART, IGF2BP1, EEF1B2, SMC3, PPFIA1, MAPRE1, H2BC13, EXO1, MRE11, GTF2B, DDX3X,
PCNT, USP24, CAND1, RAD18, FYTTD1, RPS6KA4, XPC, DDX21, SETX, CLINT1, YLPM1, U2AF2, HMMR, RPS21, CLTA, WDR36, EXOSC10, NYNRIN, RBMX, MACF1, IGF2BP3, PSMD13, CHMP2A, RFC2, MED16,
ITGA4, PSMD12, DDX5, BACH1, GRB2, CAMSAP3, TOMM34, RPS3, RPS13, CDK17, MTA2, ORC2, LARP4B, VDAC1, TEX15, ACTC1, CCT5, UBE2N, SNW1, CEP85, EWSR1, AHNAK, NUP188, EPS8L2, NDUFS1,
PSMC5, RPL4, SYK, GP1BB, EIF3I, ERCC1, RPL30, HK2, KRT9, CWC15, UBL5, ANKRD17, EEF1A1, USP8, EDC4, CCNB1, SDHA, PIK3R2, MARK3, BUB1B, R3HDM1, HNRNPA3, NCOR1, MSH6, EBNA1BP2,
ARID1A, PUF60, FLNA, SMARCA5, PKP2, QARS, ALDH18A1, BID, TRIM33, SNAPC4, KIF7, SEC24C, ERAL1, SDHB, LAS1L, GULP1, VCL, VPS36, CTNND1, UBE2M, ARF5, FUBP1, LRRC1, LIMS1, MARS1,
PTPN13, MARK1, CTNNB1, YARS1, DDX41, PPM1H, ANKHD1, UTP18, GNAI3, DDX18, RBBP7, AK2, PAK4, TRIM28, MCM4, UNK, CNOT8, PRDX6, ROCK2, NDUFA2, NOP56, STRAP, HBS1L, LMNA, RAC2,
VCP, MAP7, IRS4, DARS1, BRAF, CYCS, ACTL6A, PCBP2, KDM1A, CCT3, NUP214, GPS2, TMEM33, NCKIPSD, UBAP2L, BCAS2, MPP2, SACS, PPP2R1A, LRRC40, STOM, UBL4A, S100A7, ALG13, CDC16,
TANC2, CHD1L, RPN1, LARP1, DDX19B, CHEK1, KNL1
